# alcohol dependence

Organism: Mus musculus
Source: Alliance of Genome Resources disease annotations
Evidence codes: IEA electronic annotation; TAS traceable author statement

A substance dependence that is characterized by tolerance, withdrawal symptoms, increasing use, persistent desire to decrease consumption, time spent obtaining or recovering from alcohol caused by a physical and psychological dependence on alcohol.

Associated genes (164):
- Il1rn: marker via orthology, IEA based on IL1RN (Hsa)
- Ngf (nerve growth factor): marker via orthology, IEA based on NGF (Hsa), Ngf (Rno)
- Camk4: implicated via orthology, IEA based on CAMK4 (Hsa)
- Adra2a: implicated via orthology, IEA based on ADRA2A (Hsa) | marker via orthology, IEA based on Adra2a (Rno)
- Nrxn3: implicated via orthology, IEA based on NRXN3 (Hsa)
- Ago1: implicated via orthology, IEA based on AGO1 (Hsa)
- Aldh2: implicated via orthology, IEA based on ALDH2 (Hsa)
- Slc6a1 (solute carrier family 6 (neurotransmitter transporter, GABA), member 1): implicated via orthology, IEA based on SLC6A1 (Hsa)
- Rps6kb2: implicated via orthology, IEA based on S6k (Dme)
- Cnr1: marker via orthology, IEA based on Cnr1 (Rno)
- Rgs4: implicated via orthology, IEA based on RGS4 (Hsa)
- Cyp2c39: marker via orthology, IEA based on CYP2C9 (Hsa)
- Mgll: marker via orthology, IEA based on Mgll (Rno)
- Ccser1: implicated via orthology, IEA based on CCSER1 (Hsa)
- Ces1d (carboxylesterase 1D): marker via orthology, IEA based on CES1 (Hsa)
- Adcyap1: implicated via orthology, IEA based on ADCYAP1 (Hsa)
- Slc29a1: implicated, TAS (Slc29a1<tm1Msg>) PMID:15258586 | marker via orthology, IEA based on Slc29a1 (Rno)
- Tlr3: marker via orthology, IEA based on TLR3 (Hsa)
- Ngfr: marker via orthology, IEA based on Ngfr (Rno)
- Ggt1: marker via orthology, IEA based on Ggt1 (Rno)
- Grin2a: implicated via orthology, IEA based on GRIN2A (Hsa)
- Fyn: implicated via orthology, IEA based on FYN (Hsa)
- Ces1b: marker via orthology, IEA based on CES1 (Hsa)
- Akr1c19: implicated via orthology, IEA based on AKR1C3 (Hsa)
- Rps6kb1: implicated via orthology, IEA based on S6k (Dme)
- Calm1: implicated via orthology, IEA based on Calm1 (Rno), Calm2 (Rno), Calm3 (Rno)
- Ces1c: marker via orthology, IEA based on CES1 (Hsa)
- Htr1b: implicated via orthology, IEA based on HTR1B (Hsa)
- Akr1c13: implicated via orthology, IEA based on AKR1C3 (Hsa)
- Nkain2: implicated via orthology, IEA based on NKAIN2 (Hsa)
- Cyp2d22: marker via orthology, IEA based on CYP2D6 (Hsa)
- Bmal2: implicated via orthology, IEA based on BMAL2 (Hsa)
- Cyp3a41b: implicated via orthology, IEA based on Cyp3a2 (Rno), Cyp3a23-3a1 (Rno)
- Ces1a: marker via orthology, IEA based on CES1 (Hsa)
- Fosb: marker via orthology, IEA based on Fosb (Rno)
- Htr1a: implicated via orthology, IEA based on HTR1A (Hsa)
- Ago2: implicated via orthology, IEA based on AGO2 (Hsa)
- Cck: implicated via orthology, IEA based on CCK (Hsa)
- Rela: implicated via orthology, IEA based on Rela (Rno)
- Chrnb3: implicated via orthology, IEA based on CHRNB3 (Hsa)
- Gdnf: marker via orthology, IEA based on GDNF (Hsa) | implicated via orthology, IEA based on Gdnf (Rno)
- Akr1c18: implicated via orthology, IEA based on AKR1C3 (Hsa)
- Sigmar1: implicated via orthology, IEA based on SIGMAR1 (Hsa) | marker via orthology, IEA based on Sigmar1 (Rno)
- Cyp3a16: implicated via orthology, IEA based on Cyp3a2 (Rno), Cyp3a23-3a1 (Rno)
- Mc4r: implicated via orthology, IEA based on Mc4r (Rno)
- Akr1c21: implicated via orthology, IEA based on AKR1C3 (Hsa)
- Oprd1: implicated via orthology, IEA based on OPRD1 (Hsa)
- Creb1: implicated via orthology, IEA based on CREB1 (Hsa), Creb1 (Rno) | marker via orthology, IEA based on Creb1 (Rno)
- Cacna1c: marker via orthology, IEA based on Cacna1c (Rno)
- Mapk1: implicated via orthology, IEA based on Mapk1 (Rno)
- Akr1c6: implicated via orthology, IEA based on AKR1C3 (Hsa)
- Pomc: marker via orthology, IEA based on POMC (Hsa), Pomc (Rno)
- Ntsr1: implicated via orthology, IEA based on NTSR1 (Hsa)
- Igf1r: implicated via orthology, IEA based on InR (Dme)
- Srd5a1: implicated via orthology, IEA based on SRD5A1 (Hsa)
- Akr1c12 (aldo-keto reductase family 1, member C12): implicated via orthology, IEA based on AKR1C3 (Hsa)
- Gstt1: implicated via orthology, IEA based on GSTT1 (Hsa)
- Drd2 (dopamine receptor D2): marker via orthology, IEA based on Drd2 (Rno) | implicated via orthology, IEA based on DRD2 (Hsa)
- Rgs6: implicated via orthology, IEA based on RGS6 (Hsa)
- Pnoc: implicated via orthology, IEA based on Pnoc (Rno)
- Tph2: implicated via orthology, IEA based on TPH2 (Hsa)
- Cyp2e1: implicated via orthology, IEA based on Cyp2e1 (Rno)
- Pdyn: implicated via orthology, IEA based on PDYN (Hsa) | marker via orthology, IEA based on PDYN (Hsa), Pdyn (Rno)
- Tacr3: implicated via orthology, IEA based on TACR3 (Hsa)
- Bmal1: implicated via orthology, IEA based on BMAL1 (Hsa)
- Ces1f: marker via orthology, IEA based on CES1 (Hsa)
- Calm2: implicated via orthology, IEA based on Calm1 (Rno), Calm2 (Rno), Calm3 (Rno)
- Drd4: implicated via orthology, IEA based on DRD4 (Hsa)
- Gpsm1 (G-protein signalling modulator 1 (AGS3-like, C. elegans)): implicated via orthology, IEA based on Gpsm1 (Rno)
- Cyp3a41a: implicated via orthology, IEA based on Cyp3a2 (Rno), Cyp3a23-3a1 (Rno)
- Fos: marker via orthology, IEA based on Fos (Rno)
- Calm3: implicated via orthology, IEA based on Calm1 (Rno), Calm2 (Rno), Calm3 (Rno)
- Akr1c20: implicated via orthology, IEA based on AKR1C3 (Hsa)
- Gad1: implicated via orthology, IEA based on GAD1 (Hsa)
- Akt1: implicated via orthology, IEA based on Akt1 (Rno)
- Fmn1: implicated via orthology, IEA based on FMN1 (Hsa)
- Gabrg2: implicated via orthology, IEA based on GABRG2 (Hsa)
- Adh1: implicated via orthology, IEA based on ADH1B (Hsa), ADH1C (Hsa)
- Cyp2c29: marker via orthology, IEA based on CYP2C9 (Hsa)
- Tlr4: marker via orthology, IEA based on TLR4 (Hsa)
- Cyp2d34: marker via orthology, IEA based on CYP2D6 (Hsa)
- Arrb2: marker via orthology, IEA based on Arrb2 (Rno)
- Cyp2d10 (cytochrome P450, family 2, subfamily d, polypeptide 10): marker via orthology, IEA based on CYP2D6 (Hsa)
- Cyp2d26: marker via orthology, IEA based on CYP2D6 (Hsa)
- Lep (leptin): marker via orthology, IEA based on LEP (Hsa), Lep (Rno) | implicated via orthology, IEA based on LEP (Hsa)
- Slc2a1: implicated via orthology, IEA based on Slc2a1 (Rno)
- Insrr: implicated via orthology, IEA based on InR (Dme)
- Oxtr: implicated via orthology, IEA based on OXTR (Hsa); IEA based on OXTR (Hsa), Oxtr (Rno)
- Nr3c2: marker via orthology, IEA based on Nr3c2 (Rno)
- Slc1a2 (solute carrier family 1 (glial high affinity glutamate transporter), member 2): implicated via orthology, IEA based on Slc1a2 (Rno)
- Ces1e: marker via orthology, IEA based on CES1 (Hsa)
- Gabrb3: implicated via orthology, IEA based on GABRB3 (Hsa)
- Bdnf: marker via orthology, IEA based on Bdnf (Rno) | implicated via orthology, IEA based on BDNF (Hsa)
- Akr1c14: implicated via orthology, IEA based on AKR1C3 (Hsa)
- Tas2r118: implicated via orthology, IEA based on TAS2R16 (Hsa)
- Pde4b: implicated via orthology, IEA based on PDE4B (Hsa)
- Ces1h: marker via orthology, IEA based on CES1 (Hsa)
- Mapt: marker via orthology, IEA based on Mapt (Rno)
- Kcnb2: implicated via orthology, IEA based on KCNB2 (Hsa)
- Slc6a4: implicated via orthology, IEA based on SLC6A4 (Hsa)
- Ttc12: implicated via orthology, IEA based on TTC12 (Hsa)
- Gphn: marker via orthology, IEA based on Gphn (Rno)
- Chrna3: implicated via orthology, IEA based on CHRNA3 (Hsa)
- Cyp2c37 (cytochrome P450, family 2. subfamily c, polypeptide 37): marker via orthology, IEA based on CYP2C9 (Hsa)
- Oprm1: implicated via orthology, IEA based on OPRM1 (Hsa)
- Vwf: marker via orthology, IEA based on VWF (Hsa)
- Crh: implicated via orthology, IEA based on Crh (Rno)
- Avp: marker via orthology, IEA based on AVP (Hsa), Avp (Rno)
- Tlr2: marker via orthology, IEA based on TLR2 (Hsa)
- Nucb2: marker via orthology, IEA based on Nucb2 (Rno)
- Cyp2d40: marker via orthology, IEA based on CYP2D6 (Hsa)
- Prl: marker via orthology, IEA based on PRL (Hsa)
- Slc7a11: marker via orthology, IEA based on Slc7a11 (Rno)
- Grm8: implicated via orthology, IEA based on GRM8 (Hsa)
- Cartpt (CART prepropeptide): implicated via orthology, IEA based on CARTPT (Hsa)
- Bptf: implicated via orthology, IEA based on BPTF (Hsa)
- Htr2a: marker via orthology, IEA based on Htr2a (Rno) | implicated via orthology, IEA based on HTR2A (Hsa), Htr2a (Rno); IEA based on HTR2A (Hsa)
- Comt: implicated via orthology, IEA based on COMT (Hsa)
- Dgcr8: implicated via orthology, IEA based on DGCR8 (Hsa)
- Adh4: implicated via orthology, IEA based on ADH4 (Hsa)
- Cyp2d12: marker via orthology, IEA based on CYP2D6 (Hsa)
- Ankk1: implicated via orthology, IEA based on ANKK1 (Hsa)
- Cdk20: implicated via orthology, IEA based on CDK20 (Hsa)
- Htr3a: marker via orthology, IEA based on HTR3A (Hsa); IEA based on Htr3a (Rno) | implicated via orthology, IEA based on HTR3A (Hsa)
- Avpr1b: marker via orthology, IEA based on Avpr1b (Rno)
- Gabrd: marker via orthology, IEA based on Gabrd (Rno)
- Ncam1: implicated via orthology, IEA based on NCAM1 (Hsa)
- Gabbr1: implicated via orthology, IEA based on GABBR1 (Hsa); IEA based on GABBR1 (Hsa), Gabbr1 (Rno)
- Fkbp5 (FK506 binding protein 5): marker via orthology, IEA based on Fkbp5 (Rno) | implicated via orthology, IEA based on FKBP5 (Hsa)
- Ar: implicated via orthology, IEA based on AR (Hsa)
- App: marker via orthology, IEA based on App (Rno)
- Gabra2: implicated via orthology, IEA based on GABRA2 (Hsa)
- Cpe: implicated via orthology, IEA based on CPE (Hsa)
- Grm5: implicated via orthology, IEA based on Grm5 (Rno)
- Alk: implicated via orthology, IEA based on ALK (Hsa)
- Gemin4: implicated via orthology, IEA based on GEMIN4 (Hsa)
- Cyp2c38 (cytochrome P450, family 2, subfamily c, polypeptide 38): marker via orthology, IEA based on CYP2C9 (Hsa)
- Ntrk2: implicated via orthology, IEA based on NTRK2 (Hsa)
- Cyp3a44: implicated via orthology, IEA based on Cyp3a23-3a1 (Rno)
- Hmgb1: marker via orthology, IEA based on HMGB1 (Hsa)
- Mapk3: implicated via orthology, IEA based on Mapk3 (Rno)
- Npy: implicated via orthology, IEA based on NPY (Hsa)
- Drd1: implicated via orthology, IEA based on Drd1 (Rno)
- Cyp2d9: marker via orthology, IEA based on CYP2D6 (Hsa)
- Npy2r (neuropeptide Y receptor Y2): implicated via orthology, IEA based on NPY2R (Hsa)
- Dagla: marker via orthology, IEA based on Dagla (Rno)
- Slc6a2: implicated via orthology, IEA based on SLC6A2 (Hsa)
- Oprl1: implicated via orthology, IEA based on Oprl1 (Rno)
- Per2: marker via orthology, IEA based on PER2 (Hsa)
- Dbi: implicated via orthology, IEA based on DBI (Hsa)
- Akr1cl: implicated via orthology, IEA based on AKR1C3 (Hsa)
- Cyp2d11: marker via orthology, IEA based on CYP2D6 (Hsa)
- Oprk1: marker via orthology, IEA based on OPRK1 (Hsa), Oprk1 (Rno) | implicated via orthology, IEA based on OPRK1 (Hsa)
- Nr3c1: implicated via orthology, IEA based on NR3C1 (Hsa), Nr3c1 (Rno)
- Insr: implicated via orthology, IEA based on InR (Dme)
- Angpt1: implicated via orthology, IEA based on ANGPT1 (Hsa)
- Tbx19: implicated via orthology, IEA based on TBX19 (Hsa)
- Ces1g (carboxylesterase 1G): marker via orthology, IEA based on CES1 (Hsa)
- Cyp2c50: marker via orthology, IEA based on CYP2C9 (Hsa)
- Nrm (nurim (nuclear envelope membrane protein)): implicated via orthology, IEA based on NRM (Hsa)
- Cyp3a11: implicated via orthology, IEA based on Cyp3a2 (Rno), Cyp3a23-3a1 (Rno)
- Pknox2: implicated via orthology, IEA based on PKNOX2 (Hsa)
- Gad2: implicated via orthology, IEA based on GAD2 (Hsa)
- Ahr: marker via orthology, IEA based on AHR (Hsa)

Identifier: DOID:0050741
Synonyms: alcohol addiction; alcoholism
Parent terms: is a Alcohol-Related Disorders; is a substance dependence
